Organism: Canis lupus familiaris
Source: Gene Ontology annotations
Aspect: cellular component
Evidence codes: IEA electronic annotation

Genes annotated directly (1):
- MAD1L1 (mitotic arrest deficient 1 like 1): part of, IEA

GO term: mitotic spindle assembly checkpoint MAD1-MAD2 complex
A protein complex involved in the assembly of the mitotic checkpoint complex that in turn inhibits the anaphase promoting complex/cyclosome (APC/C). The MAD1 dimer recruits the open form of MAD2 (O-MAD2) turning it into the closed form (C-MAD2) upon binding. C-MAD2 inhibits CDC20, a member of the APC/C, upon release from the MAD1-MAD2 complex.
Identifier: GO:1990728
Synonyms: MAD1-MAD2 complex
Parent terms: is a protein-containing complex; part of cytoplasm
